Organism: Xenopus tropicalis
Source: Alliance of Genome Resources disease annotations
Evidence codes: IEA electronic annotation

Associated genes (1):
- sox10 (SRY-box 10): implicated via orthology, IEA based on SOX10 (Hsa)

Disease: Waardenburg syndrome type 2E
A Waardenburg syndrome characterized by pigmentary abnormalities of the hair, skin, and eyes, congenital sensorineural hearing loss, and absence of lateral displacement of the inner canthus of each eye that has material basis in heterozygous mutations in the SOX10 gene on chromosome 22q13.
Identifier: DOID:0110956
Synonyms: hypogonadotropic hypogonadism with anosmia and deafness, with or without hypopigmentation; Waardenburg Syndrome Type 2E, With Neurologic Involvement; Waardenburg syndrome type 2E, with or without neurologic involvement; Waardenburg Syndrome Type 2E, Without Neurologic Involvement; Waardenburg syndrome type IIE; WS2E
Parent terms: is a Waardenburg Syndrome Type 2
